Organism: Mus musculus
Source: Alliance of Genome Resources disease annotations
Evidence codes: IEA electronic annotation; TAS traceable author statement

Associated genes (1):
- Cilk1 (ciliogenesis associated kinase 1): implicated via orthology, IEA based on CILK1 (Hsa) | implicated, TAS (Cilk1<tm1.1Zfu>) PMID:28380258; TAS (Cilk1<tm1.1Zfu>) PMID:29098359; TAS (Cilk1<tm1a(KOMP)Mbp>) PMID:24853502

Disease: endocrine-cerebro-osteodysplasia syndrome
A syndrome that is characterized by multiple congenital defects in endocrine, cerebral, and skeletal systems leading to neonatal mortality; it has material basis in mutation in the gene encoding intestinal cell kinase.
Identifier: DOID:0060641
Synonyms: ECO; ECO syndrome; endocrine-cerebroosteodysplasia
Parent terms: is a autosomal recessive disease; is a syndrome; is a endocrine system disease; is a central nervous system disease
